# GGCUGGG

Organism: Mus musculus
Source: miEAA, miRBase Seed family mature

microRNAs (1):
- mmu-miR-3083-5p
